# regulation of timing of catagen

Organism: Homo sapiens
Source: Gene Ontology annotations
Aspect: biological process
Evidence codes: IDA direct assay

Any process that modulates the frequency, rate or extent of timing of catagen, the regression phase of the hair cycle.

Genes annotated directly (1):
- TGFB2 (transforming growth factor beta 2): involved in, IDA PMID:15955085

Further genes annotated to more specific terms (2):
- CDH3 (cadherin 3)
- GAL (galanin and GMAP prepropeptide)

Identifier: GO:0051794
Parent terms: is a regulation of hair follicle maturation
Regulates: regulates catagen
Child terms with annotated genes: positive regulation of timing of catagen (2); negative regulation of timing of catagen (1)
